Structure: vpi3D
Species: Caenorhabditis elegans
Database: Alliance of Genome Resources curated wild-type expression
Description: Pharyngo-intestinal valve
Identifier: WBbt:0004485
Parent terms: is a pharyngeal-intestinal valve cell

Genes expressed here (1):
- pnc-1 (nicotinamidase): (Nematoda Life Stage, in situ reporter) PMID:24753121
